Organism: Mus musculus
Source: miEAA, miRTarBase mature

microRNAs (6):
- mmu-miR-466o-3p
- mmu-miR-362-3p
- mmu-miR-466m-3p
- mmu-miR-466i-3p
- mmu-miR-329-3p
- mmu-miR-466f-3p

microRNA set: Cep76
